# double-strand break repair via nonhomologous end joining (GO:0006303)

Organism: Danio rerio
Source: FishEnrichr library GO Biological Process 2018
Set type: genes annotated to a Gene Ontology biological process

Genes (12):
nhej1, lig3, pola1, rnf8, dclre1b, xrcc4, xrcc6, dclre1a, lig4, xrcc5, blm, dclre1c
